Organism: Homo sapiens
Source: ChEA3 tissue library, cervix
Content: genes co-expressed with the factor in samples of this tissue

Co-expressed genes (300):
SNX18P14, OR7E21P, CH17-125A10.1, MYH4, RBMXP2, AC126365.1, RAC1P4, SPTSSB, CCDC60, MCHR2, KRTAP5-4, RP1-140J1.4, MYH13, KRT8P24, HNRNPABP1, AC068044.1, KRT18P51, RP11-262D11.2, ATP12A, FAM197Y2, RP11-417N10.5, HNRNPA1P43, HAVCR1, LGALS14, PPIAP13,
SLC39A5, CTD-2349B8.1, NOXO1, SNX18P12, GLYATL2, SUCLG2P4, EXD1, KNG1, UGT2A1, RP11-805F19.4, TEKT3, LRRC43, RASL10A, RGS11, GOLGA2P9, DSCAM, NRROS, TUBA5P, NRL, EEF1A1P5, ZFP2, ABCC13, NOTO, PRORY, WFDC11,
AC138517.6, DMGDH, GDF5-AS1, RAMP3, LRRC37A5P, GFRA1, P2RX2, CCDC144NL, RP11-756P10.3, NBEAP1, SUN3, INSL3, BDKRB1, GPR4, RP11-553P9.1, BHMT, CYCSP35, RPL12P42, TTLL10, SKA2P1, GFRAL, FAM180A, RP11-542C16.2, PCP4, KRT8P18,
CTC-429P9.4, RP11-457M11.6, RP11-153M7.3, LLNLF-173C4.1, RELN, COL28A1, PMCHL2, PPP1R14BP2, LAMB4, EPHA10, GP2, RPS11P6, TLR7, LRRTM4, CLCN3P1, AC098614.2, KRT8P11, AIRIM, AC004076.7, PDE1B, HERC2P5, TMC1, SLC30A8, HERC2P8, FREM2,
TBXA2R, COL9A1, RP4-673D20.3, SHANK2, NPM1P27, C1orf50, SNX29P2, TFF1, CELP, DNM1P46, GNRHR2, RP11-74M13.4, NSG1, NAP1L1P1, TMEM86A, DCC, RP11-231P20.6, RP11-648O15.1, AC145141.1, AL354828.2, IQCN, GNGT1, RP11-302B13.1, TSPAN19, CLN8,
NPAP1P2, DYNC2LI1, AC027612.3, ILDR1, AC006486.9, TAF8, KANK3, ZNF432, PTPN7, RAB36, SHH, CLUL1, SMIM22, NLGN4Y, FANCD2OS, CRB3, CRCP, FSD1, SRP72P2, LRMDA, POLN, SLC19A3, CTB-50L17.14, RNF223, HOXC5,
PLEKHB1, AC092933.4, GREB1, BCAS3, HMGN2P3, OLA1P2, OTUD6A, ZNF439, PPM1D, SERTAD3, AC074019.2, FTH1P2, SULT2B1, CEP112, GUSBP5, POU5F1B, BEST3, IDI2, ZNF461, C10orf67, IFT22, PADI4, CHRNA3, BCAS1, ZNF83,
AC136289.1, PLPPR3, ZNF726, PPM1F, DMBX1, CPAMD8, ZNF540, WDR93, GRAMD4P3, ZNF875, CALM2P2, GPR27, UGT1A1, ZNF99, LCN12, TRUB2, RP3-499B10.3, KCNMB2, POLR2J4, CTC-559E9.6, C6orf141, SLC36A2, RP11-229P13.2, KCNH6, ILKAP,
AC000089.3, RPSAP46, VSIG1, CATSPER2, TBC1D22A, LANCL2, C2, TRIM61, RPH3A, ZNF250, RP11-274B21.12, ZNF101, TBX2, SEPTIN14, GTF2IRD2P1, CDC5L, ZNF677, IL17RE, PERM1, CXCR5, PCDHB16, ZNF114, RNF180, MBD5, COX18,
PNLIPP1, PLA2G4D, ZNF829, ALDH5A1, TRIM69, ZNF492, FHIT, OPA3, MTCO3P12, HMGB1P39, MAGEB10, GRB14, NEURL3, ZNF487, XXBAC-BCX105G6.12, CFAP299, CACNG4, MYL10, CNTNAP2, ARL5C, RABEPK, RSPH3, RPL21P122, CTB-134H23.3, MRO,
HSPA1L, CYP2B6, SNHG32, USP9Y, AC009237.8, ZNF418, AC104306.1, TTPAL, ZIM3, SULT2A1, PANO1, RP11-58E21.1, B3GALT1, AS3MT, CCDC24, SV2B, HNRNPA1L3, LMOD3, ALOX12P2, CIART, HTN1, PPP1R13B, KCNA7, TARS3, HID1,
BCAS4, CCL16, ZNF440, SLC44A4, UBE2SP2, ZCWPW2, PCSK2, RIMKLA, PLEKHM1P1, GATA3, C4orf36, ZNF552, CRIPTO, KIAA0408, TBC1D10B, ZNF782, ZSWIM7, SLC13A3, ZDHHC15, CA5A, UBAP1L, SSTR2, LY6G5C, DZANK1, DTNA

Transcription factor: ZIC4 (Zic family zinc finger 4)
